# regulation of abscisic acid-activated signaling pathway

Organism: Sus scrofa
Source: Gene Ontology annotations
Aspect: biological process
Evidence codes: IBA biological aspect of ancestor

Any process that modulates the frequency, rate or extent of abscisic acid (ABA) signaling.

Genes annotated directly (1):
- LANCL2 (LanC like glutathione S-transferase 2): involved in, IBA

Identifier: GO:0009787
Synonyms: regulation of abscisic acid mediated signalling
Parent terms: is a regulation of signal transduction; is a regulation of cellular response to alcohol
Regulates: regulates abscisic acid-activated signaling pathway
Child terms with annotated genes: positive regulation of abscisic acid-activated signaling pathway (1)
